# abnormal epididymis size

Organism: Mus musculus (genes given as human orthologs)
Source: Harmonizome dataset MPO Gene-Phenotype Associations
Set type: phenotype
Association: gene-phenotype associations from phenotyping studies of knockout mice
Measurement: association by various assays depending on phenotype

anomaly in the size of the elongated structure connected to the posterior surface of the testis that transports, stores, and matures spermatozoa between testis and vas deferens (Mammalian Phenotype Ontology, MP_0004926)

Genes (39):
SULT1E1, AFF4, FSHR, ADGRG2, PAX8, HMGA1, LHCGR, PARL, NR5A2, GNRHR, PSAP, LOC101929327, ENO4, LGR4, FANCL, GHR, FOXI1, BGLAP, CUL4A, NR0B2, CHST8, CXCR2, MARK2, RXFP1, RLN1,
CIP2A, KISS1R, NHLH2, HSF2, MAP7, AR, FGF9, LHB, ATAT1, KIT, ADIPOR2, HEXB, SLC22A5, AHR

Link: http://www.informatics.jax.org/searches/Phat.cgi?id=MP:0004926
